Hypertelorism (part 1 of 3)
Homo sapiens, Human Phenotype Ontology gene annotations

Interpupillary distance more than 2 SD above the mean (alternatively, the appearance of an increased interpupillary distance or widely spaced eyes).

Identifier: HP:0000316
Synonyms: Excessive orbital separation; Increased distance between eye sockets; Increased distance between eyes; Increased interpupillary distance; Ocular hypertelorism; Wide-set eyes
Parent terms: is a Abnormality of globe location

Genes with this phenotype in their diseases (887):
- GNRHR: Normosmic congenital hypogonadotropic hypogonadism (ORPHA:432, occasional)
- DOCK6: Adams-Oliver syndrome 2 (OMIM:614219)
- PIGA: multiple congenital anomalies-hypotonia-seizures syndrome 2 (OMIM:300868, 3/3)
- IL6ST: immunodeficiency 94 with autoinflammation and dysmorphic facies (OMIM:619750, 1/1)
- KDM2B: neurodevelopmental disorder with congenital cardiac defects and variable renal and ocular abnormalities (OMIM:621474, 2/9)
- INTU: short-rib thoracic dysplasia 20 with polydactyly (OMIM:617925)
- GPC4: Simpson-Golabi-Behmel syndrome (ORPHA:373, very frequent); Keipert syndrome (OMIM:301026, 9/9); Keipert syndrome (ORPHA:2662, very frequent)
- TOP2B: B-cell immunodeficiency, distal limb anomalies, and urogenital malformations (OMIM:609296, 6/7)
- BBS5: Bardet-Biedl syndrome (ORPHA:110, occasional)
- ERCC3: Trichothiodystrophy (ORPHA:33364, occasional)
- ALDH6A1: methylmalonate semialdehyde dehydrogenase deficiency (OMIM:614105, 1/1)
- NBN: Nijmegen breakage syndrome (OMIM:251260, 1/1)
- FREM2: Fraser syndrome (ORPHA:2052, frequent)
- NHLH2: Normosmic congenital hypogonadotropic hypogonadism (ORPHA:432, occasional)
- PEX6: peroxisome biogenesis disorder 4A (Zellweger) (OMIM:614862, 1/1); peroxisome biogenesis disorder 4B (OMIM:614863)
- NRAS: Noonan syndrome 6 (OMIM:613224, 14/14); large congenital melanocytic nevus (OMIM:137550); Noonan syndrome (ORPHA:648, very frequent)
- PMM2: PMM2-CDG (ORPHA:79318, frequent)
- KREMEN1: ectodermal dysplasia 13, hair/tooth type (OMIM:617392, occasional)
- ESCO2 (establishment of sister chromatid cohesion N-acetyltransferase 2): Juberg-Hayward syndrome (ORPHA:2319, frequent); Juberg-Hayward Syndrome (OMIM:216100); Roberts syndrome (ORPHA:3103, very frequent); 1 more
- ASXL2 (ASXL transcriptional regulator 2): Shashi-Pena syndrome (OMIM:617190, 6/6)
- SMARCA2: blepharophimosis-impaired intellectual development syndrome (OMIM:619293, 8/14)
- RFWD3: Fanconi anemia (ORPHA:84, occasional)
- CNOT3: intellectual developmental disorder with speech delay, autism, and dysmorphic facies (OMIM:618672, 1/16)
- EIF2AK3: Wolcott-Rallison syndrome (OMIM:226980)
- HMGA2: 12q14 microdeletion syndrome (ORPHA:94063, very frequent)
- RIT1: Noonan syndrome 8 (OMIM:615355, 5/6); Noonan syndrome (ORPHA:648, very frequent)
- CREBBP: Rubinstein-Taybi syndrome due to CREBBP mutations (OMIM:180849, 1/1); Rubinstein-Taybi syndrome due to CREBBP mutations (ORPHA:353277, very frequent); Menke-Hennekam syndrome (ORPHA:592574, frequent)
- RLIM: intellectual disability, X-linked 61 (OMIM:300978, 2/3)
- CHD3: Snijders Blok-Campeau syndrome (OMIM:618205, 24/31)
- AXIN1: craniometadiaphyseal osteosclerosis with hip dysplasia (OMIM:620558, 7/7)
- HBA1: Alpha-thalassemia-intellectual disability syndrome linked to chromosome 16 (ORPHA:98791, frequent)
- RPS17: Diamond-Blackfan anemia (ORPHA:124, very rare)
- PDHX: pyruvate dehydrogenase E3-binding protein deficiency (OMIM:245349)
- B9D2: Meckel syndrome (ORPHA:564, frequent)
- LRP2: Donnai-Barrow syndrome (ORPHA:2143, very frequent); Donnai-Barrow syndrome (OMIM:222448, 26/33)
- TCTN3: Meckel syndrome (ORPHA:564, frequent); orofaciodigital syndrome IV (OMIM:258860); Orofaciodigital syndrome type 4 (ORPHA:2753, very frequent); 1 more
- KMT2A: Wiedemann-Steiner syndrome (ORPHA:319182, frequent); Wiedemann-Steiner syndrome (OMIM:605130, 2/4)
- SIN3A: chromosome 15q24 deletion syndrome (OMIM:613406, 1/1); 15q24 microdeletion syndrome (ORPHA:94065, occasional)
- COL2A1: Spondyloepiphyseal dysplasia congenita (ORPHA:94068, occasional); Spondyloepimetaphyseal dysplasia congenita, Strudwick type (ORPHA:93346, frequent)
- CAMTA1: cerebellar dysfunction with variable cognitive and behavioral abnormalities (OMIM:614756, 1/3)
- ASXL3: Bainbridge-Ropers syndrome (OMIM:615485, 4/17); Bainbridge-Ropers syndrome (ORPHA:352577, occasional)
- RPS10: Diamond-Blackfan anemia (ORPHA:124, very rare)
- RREB1: 22q11.2 deletion syndrome (ORPHA:567, occasional)
- SPOP: Nabais Sa-de Vries Syndrome, Type 2 (OMIM:618829, 4/5)
- EXTL3 (exostosin like glycosyltransferase 3): immunoskeletal dysplasia with neurodevelopmental abnormalities (OMIM:617425, 1/7)
- BMPER: diaphanospondylodysostosis (OMIM:608022)
- FILIP1: neuromuscular disorder, congenital, with dysmorphic facies (OMIM:620775, 2/2)
- PIGB: acrofrontofacionasal dysostosis 1 (OMIM:201180, obligate); developmental and epileptic encephalopathy, 80 (OMIM:618580)
- DOK7: Fetal akinesia deformation sequence (ORPHA:994, frequent)
- ADNP: ADNP-related multiple congenital anomalies - intellectual disability - autism spectrum disorder (OMIM:615873, 1/10)
- COG8: COG8-congenital disorder of glycosylation (OMIM:611182, 1/4)
- OFD1: orofaciodigital syndrome I (OMIM:311200); Orofaciodigital syndrome type 1 (ORPHA:2750, very frequent); Orofaciodigital syndrome type 6 (ORPHA:2754, frequent)
- MAD2L2: Fanconi anemia (ORPHA:84, occasional)
- POGZ: intellectual disability-microcephaly-strabismus-behavioral abnormalities syndrome (OMIM:616364, 24/30); White-Sutton syndrome (ORPHA:468678, frequent)
- MED12L: Nizon-Isidor syndrome (OMIM:618872, 1/7)
- SUZ12: Imagawa-Matsumoto syndrome (OMIM:618786, 10/13); Weaver syndrome (ORPHA:3447, very frequent)
- WDR37: neurooculocardiogenitourinary syndrome (OMIM:618652, 2/5)
- RAI1: Potocki-Lupski syndrome (OMIM:610883); Smith-Magenis syndrome (ORPHA:819, frequent); 17p11.2 microduplication syndrome (ORPHA:1713, occasional)
- ATXN7L3: Harel-Tora neurodevelopmental syndrome (OMIM:621377, 3/9)
- SUFU: Gorlin syndrome (ORPHA:377, occasional); Joubert syndrome 32 (OMIM:617757, 4/4)
- RPS24: Diamond-Blackfan anemia (ORPHA:124, very rare)
- MBD5: intellectual developmental disorder, autosomal dominant 1 (OMIM:156200, 1/2)
- GFRA1: Renal agenesis, bilateral (ORPHA:1848, very frequent)
- NAV3: neurodevelopmental disorder with poor or absent speech, dysmorphic facies, and behavioral abnormalities (OMIM:621182, 2/10)
- ADK: adenosine kinase deficiency (OMIM:614300, 2/2)
- CEP19: Bardet-Biedl syndrome (ORPHA:110, occasional)
- PITX1: clubfoot (OMIM:119800, 1/3)
- FGD1: Aarskog-Scott syndrome, X-linked (OMIM:305400, 17/17); Aarskog-Scott syndrome (ORPHA:915, very frequent)
- FOXE1: Bamforth-Lazarus syndrome (OMIM:241850, 1/1)
- FOXP1: intellectual disability-severe speech delay-mild dysmorphism syndrome (OMIM:613670, 2/3); FOXP1 Syndrome (ORPHA:391372, frequent)
- RPS26: Diamond-Blackfan anemia (ORPHA:124, very rare)
- LRRC7: autosomal dominant intellectual developmental disorder 77 (OMIM:621415, 2/17)
- SLC1A4: Spastic tetraplegia-thin corpus callosum-progressive postnatal microcephaly syndrome (ORPHA:447997, occasional)
- ERF: Chitayat syndrome (OMIM:617180, 5/5); craniosynostosis 4 (OMIM:600775, 16/28)
- MED25: Basel-Vanagaite-Smirin-Yosef syndrome (ORPHA:464738, frequent); congenital cataract-microcephaly-nevus flammeus simplex-severe intellectual disability syndrome (OMIM:616449, 2/6)
- NSRP1: neurodevelopmental disorder with spasticity, seizures, and brain abnormalities (OMIM:620001, 1/6)
- IDUA: Hurler syndrome (OMIM:607014, 1/1)
- KIAA0586: Joubert syndrome with Jeune asphyxiating thoracic dystrophy (ORPHA:397715, occasional)
- MYCN: Megalencephaly-Polydactyly Syndrome (OMIM:620748, 2/2)
- H4C3: Tessadori-van Haaften neurodevelopmental syndrome 1 (OMIM:619758, 2/3)
- KLF13: chromosome 15q13.3 microdeletion syndrome (OMIM:612001, 3/19)
- FANCF: Fanconi anemia (ORPHA:84, occasional)
- UBE3B: oculocerebrofacial syndrome, Kaufman type (OMIM:244450, 3/4)
- COG1: COG1-congenital disorder of glycosylation (OMIM:611209, 1/2); COG1-CDG (ORPHA:263508, occasional)
- GLE1: Lethal congenital contracture syndrome type 1 (ORPHA:1486, very frequent)
- CTCF: CTCF-related neurodevelopmental disorder (ORPHA:363611, occasional); CTCF-related neurodevelopmental disorder (OMIM:615502, 6/50)
- SLC29A3: Dysosteosclerosis (ORPHA:1782, very frequent)
- WNT9B: Renal agenesis, bilateral (ORPHA:1848, very frequent)
- PGAP3: Hyperphosphatasia-intellectual disability syndrome (ORPHA:247262, very frequent); hyperphosphatasia with impaired intellectual development syndrome 4 (OMIM:615716, 5/5)
- ALG9: ALG9-congenital disorder of glycosylation (OMIM:608776, 1/4); ALG9-CDG (ORPHA:79328, occasional); Gillessen-Kaesbach-Nishimura syndrome (OMIM:263210, 6/9)
- MYLK: Familial thoracic aortic aneurysm and aortic dissection (ORPHA:91387, occasional)
- RAD51: Fanconi anemia (ORPHA:84, occasional)
- PEX5: peroxisome biogenesis disorder 2A (Zellweger) (OMIM:214110)
- ALX4: Frontonasal dysplasia-alopecia-genital anomalies syndrome (ORPHA:228390, very frequent); parietal foramina 2 (OMIM:609597, occasional); frontonasal dysplasia with alopecia and genital anomaly (OMIM:613451, 2/2)
- MAPRE2: skin creases, congenital symmetric circumferential, 2 (OMIM:616734, 1/4)
- SKIC2: Trichohepatoenteric syndrome (ORPHA:84064, frequent); trichohepatoenteric syndrome 2 (OMIM:614602)
- PACS2: developmental and epileptic encephalopathy, 66 (OMIM:618067, 7/13)
- ITGA8: Renal agenesis, bilateral (ORPHA:1848, very frequent); renal hypodysplasia/aplasia 1 (OMIM:191830)
- AKT1: Proteus syndrome (ORPHA:744, frequent)
- POLR1B: Treacher-Collins syndrome (ORPHA:861, occasional)
- DPF2: Coffin-Siris syndrome 7 (OMIM:618027, 2/8)
- SPRED1: Legius syndrome (OMIM:611431)
- HID1: developmental and epileptic encephalopathy 105 with hypopituitarism (OMIM:619983, 3/6)
- POR (cytochrome p450 oxidoreductase): Antley-Bixler syndrome with genital anomalies and disordered steroidogenesis (OMIM:201750, 1/3)
- DPH1: developmental delay with short stature, dysmorphic facial features, and sparse hair 1 (OMIM:616901, 8/8); Craniofacial dysplasia-short stature-ectodermal anomalies-intellectual disability syndrome (ORPHA:459061, occasional)
- DMRT2: spondylocostal dysostosis 7 (OMIM:621523, 1/1)
- DPM1: congenital disorder of glycosylation type 1E (OMIM:608799); DPM1-CDG (ORPHA:79322, frequent)
- PSAT1: Neu-Laxova syndrome 2 (OMIM:616038, 9/12); Phosphoserine aminotransferase deficiency, infantile/juvenile form (ORPHA:284417, occasional)
- DHX37: neurodevelopmental disorder with brain anomalies and with or without vertebral or cardiac anomalies (OMIM:618731, 1/5)
- THOC2: X-linked intellectual disability-short stature-overweight syndrome (ORPHA:457240, occasional)
- LMNA: Restrictive dermopathy (ORPHA:1662, very frequent)
- GAD1: developmental and epileptic encephalopathy 89 (OMIM:619124, 4/11)
- RPL35A: Diamond-Blackfan anemia (ORPHA:124, very rare); Diamond-Blackfan anemia 5 (OMIM:612528)
- CPAP (centrosome assembly and centriole elongation protein): microcephaly 6, primary, autosomal recessive (OMIM:608393, 2/2)
- MYPN: Childhood-onset nemaline myopathy (ORPHA:171439, occasional)
- RNF113A: Trichothiodystrophy (ORPHA:33364, occasional)
- NBAS: short stature-optic atrophy-Pelger-Huët anomaly syndrome (OMIM:614800, 5/34)
- MCTP2 (multiple C2 and transmembrane domain containing 2): Distal deletion 15q syndrome (ORPHA:1596, frequent)
- BCAS3: Hengel-Maroofian-Schols syndrome (OMIM:619641, 2/15)
- FGF8: Normosmic congenital hypogonadotropic hypogonadism (ORPHA:432, occasional)
- TFAP2A: branchiooculofacial syndrome (OMIM:113620)
- ZNF469: Brittle cornea syndrome (ORPHA:90354, occasional)
- TBCD (tubulin folding cofactor D): Early-onset progressive diffuse brain atrophy-microcephaly-muscle weakness-optic atrophy syndrome (ORPHA:496641, occasional); early-onset progressive diffuse brain atrophy-microcephaly-muscle weakness-optic atrophy syndrome (OMIM:617193, 1/7)
- ZRSR2: orofaciodigital syndrome 21 (OMIM:301132, 1/6)
- BRPF1: Distal deletion 3p syndrome (ORPHA:1620, very frequent)
- TRIP4: spinal muscular atrophy with congenital bone fractures 1 (OMIM:616866, 3/4)
- QRICH1: Ververi-Brady syndrome 1 (OMIM:617982, 1/3)
- ACTL6B: intellectual developmental disorder with severe speech and ambulation defects (OMIM:618470, 6/10)
- RERE: neurodevelopmental disorder with or without anomalies of the brain, eye, or heart (OMIM:616975, 1/10)
- PTRH2: neurologic, endocrine, and pancreatic disease, multisystem, infantile-onset 1 (OMIM:616263, 2/2); Infantile multisystem neurologic-endocrine-pancreatic disease (ORPHA:456312, occasional)
- PDGFRB: acroosteolysis-keloid-like lesions-premature aging syndrome (OMIM:601812, 1/4)
- TMEM231: Meckel syndrome (ORPHA:564, frequent); Orofaciodigital syndrome type 6 (ORPHA:2754, frequent)
- FOXP2: 7q31 microdeletion syndrome (ORPHA:251061, occasional)
- MOCS3: Molybdenum cofactor deficiency, type B2 (OMIM:621373, 1/1)
- MN1: CEBALID syndrome (OMIM:618774, 22/24)
- TFAP2B: Char syndrome (OMIM:169100); Char syndrome (ORPHA:46627, very frequent)
- TBC1D32: Alsahan-Harris syndrome (OMIM:621307, 1/1); orofaciodigital syndrome IX (OMIM:258865)
- CDH11: Elsahy-Waters syndrome (OMIM:211380, 3/3); Branchioskeletogenital syndrome (ORPHA:1299, very frequent); Teebi hypertelorism syndrome 2 (OMIM:619736, 19/19)
- SOST: craniodiaphyseal dysplasia, autosomal dominant (OMIM:122860); sclerosteosis 1 (OMIM:269500)
- CTNND2: Monosomy 5p syndrome (ORPHA:281, frequent)
- HNRNPH2: intellectual developmental disorder, X-linked, syndromic, Bain type (OMIM:300986, 1/6)
- STAT3: hyper-IgE recurrent infection syndrome 1, autosomal dominant (OMIM:147060)
- PDE4D: PDE4D haploinsufficiency syndrome (ORPHA:439822, occasional); Acrodysostosis (ORPHA:950, frequent)
- MED27: neurodevelopmental disorder with spasticity, cataracts, and cerebellar hypoplasia (OMIM:619286, 1/14)
- BCL11B: immunodeficiency 49 (OMIM:617237); intellectual developmental disorder with speech delay, dysmorphic facies, and t-cell abnormalities (OMIM:618092, 7/12)
- RNU4ATAC: Roifman syndrome (ORPHA:353298, frequent)
- ZMYND11: intellectual developmental disorder, autosomal dominant 30, with speech delay and behavioral abnormalities (OMIM:616083, 1/7)
- RPL26: Diamond-Blackfan anemia (ORPHA:124, very rare)
- SIK3: spondyloepimetaphyseal dysplasia, Krakow type (OMIM:618162, 2/2)
- WDPCP: Bardet-Biedl syndrome (ORPHA:110, occasional)
- GINS3: Meier-Gorlin syndrome 9 (OMIM:621512, 1/6)
- OSGEP: Galloway-Mowat syndrome (ORPHA:2065, occasional); Galloway-Mowat syndrome 3 (OMIM:617729)
- HERC1: macrocephaly, dysmorphic facies, and psychomotor retardation (OMIM:617011, 2/2); Megalencephaly-severe kyphoscoliosis-overgrowth syndrome (ORPHA:457359, very frequent)
- TAPT1: complex lethal osteochondrodysplasia (OMIM:616897)
- CTNND1: blepharocheilodontic syndrome 2 (OMIM:617681); Blepharo-cheilo-odontic syndrome (ORPHA:1997, frequent)
- BPTF: 17q24.2 microdeletion syndrome (ORPHA:529962, frequent); neurodevelopmental disorder with dysmorphic facies and distal limb anomalies (OMIM:617755, 2/10)
- TMCO1: craniofacial dysmorphism, skeletal anomalies, and impaired intellectual development 1 (OMIM:213980, 11/11); Cerebrofaciothoracic dysplasia (ORPHA:1394, very frequent)
- PTBP1: STAD syndrome (OMIM:621495, 6/26)
- TRAF7: cardiac, facial, and digital anomalies with developmental delay (OMIM:618164, 17/42)
- EFEMP2: cutis laxa, autosomal recessive, type 1B (OMIM:614437, 12/13); Familial thoracic aortic aneurysm and aortic dissection (ORPHA:91387, occasional)
- CDC42: Takenouchi-Kosaki syndrome (OMIM:616737); Takenouchi-Kosaki syndrome (ORPHA:487796, occasional)
- THSD4: aortic aneurysm, familial thoracic 12 (OMIM:619825, 1/8); Familial thoracic aortic aneurysm and aortic dissection (ORPHA:91387, occasional)
- ARID2: Coffin-Siris syndrome 6 (OMIM:617808, 1/1)
- LZTFL1: Bardet-Biedl syndrome (ORPHA:110, occasional)
- JMJD1C: 22q11.2 deletion syndrome (ORPHA:567, occasional)
- SHANK3 (SH3 and multiple ankyrin repeat domains 3): Phelan-McDermid syndrome (OMIM:606232, 4/32)
- RPL31: Diamond-Blackfan anemia (ORPHA:124, very rare)
- CDC42BPB (CDC42 binding protein kinase beta): Chilton-Okur-Chung neurodevelopmental syndrome (OMIM:619841, 2/14)
- GON7: Galloway-Mowat syndrome (ORPHA:2065, occasional)
- KIF21A: Fetal akinesia deformation sequence (ORPHA:994, frequent)
- KRAS: cardiofaciocutaneous syndrome 1 (OMIM:115150, 14/19); Noonan syndrome (ORPHA:648, very frequent); Cardiofaciocutaneous syndrome (ORPHA:1340, frequent); 1 more
- TTC8: Bardet-Biedl syndrome (ORPHA:110, occasional)
- FANCB: Fanconi anemia (ORPHA:84, occasional)
- RSPO2: tetraamelia syndrome 2 (OMIM:618021, 1/7)
- B4GALT1: B4GALT1-CDG (ORPHA:79332, occasional)
- HS6ST1: Normosmic congenital hypogonadotropic hypogonadism (ORPHA:432, occasional)
- AFF3: KINSSHIP syndrome (OMIM:619297, 1/18)
- HELLS: immunodeficiency-centromeric instability-facial anomalies syndrome 4 (OMIM:616911); ICF syndrome (ORPHA:2268, occasional)
- HIVEP2: intellectual developmental disorder, autosomal dominant 43 (OMIM:616977, 2/2)
- PTH1R: metaphyseal chondrodysplasia, Jansen type (OMIM:156400, 6/6); Eiken syndrome (OMIM:600002, 1/1); Metaphyseal chondrodysplasia, Jansen type (ORPHA:33067, frequent)
- SNRPN: Prader-Willi syndrome due to translocation (ORPHA:177907, occasional)
- ZMIZ1: neurodevelopmental disorder with dysmorphic facies and distal skeletal anomalies (OMIM:618659)
- ALG1: ALG1-congenital disorder of glycosylation (OMIM:608540, 1/1)
- GPC3: Simpson-Golabi-Behmel syndrome (ORPHA:373, very frequent); Simpson-Golabi-Behmel syndrome type 1 (OMIM:312870, 5/7)
- MGAT2: MGAT2-CDG (ORPHA:79329, occasional)
- TFE3: intellectual developmental disorder, X-linked, syndromic, with pigmentary mosaicism and coarse facies (OMIM:301066, 4/5)
- TGFB2: Loeys-Dietz syndrome 4 (OMIM:614816, 5/28); Loeys-Dietz syndrome (ORPHA:60030, frequent); Familial thoracic aortic aneurysm and aortic dissection (ORPHA:91387, occasional)
- APC: 5q22 microdeletion syndrome (ORPHA:261584, frequent); Cenani-Lenz syndrome (ORPHA:3258, frequent)
- ANAPC7: Ferguson-Bonni neurodevelopmental syndrome (OMIM:619699, 6/11)
- DDX59: Orofaciodigital syndrome type 5 (ORPHA:2919, frequent); orofaciodigital syndrome V (OMIM:174300, 6/6)
- KMT2D: Kabuki syndrome 1 (OMIM:147920, 2/7); choanal atresia-athelia-hypothyroidism-delayed puberty-short stature syndrome (OMIM:620186, 2/9)
- COLEC11: 3MC syndrome 2 (OMIM:265050, 10/10); 3MC syndrome (ORPHA:293843, frequent)
- SLC26A2 (solute carrier family 26 member 2): Atelosteogenesis type II (ORPHA:56304, occasional); Diastrophic dysplasia (ORPHA:628, frequent)
- ACTA1: Intermediate nemaline myopathy (ORPHA:171433, occasional); Childhood-onset nemaline myopathy (ORPHA:171439, occasional)
- CLCN3: neurodevelopmental disorder with hypotonia and brain abnormalities (OMIM:619512, 2/9)
- LOX: Familial thoracic aortic aneurysm and aortic dissection (ORPHA:91387, occasional)
- BLNK: Autosomal non-syndromic agammaglobulinemia (ORPHA:33110, occasional)
- BBS10: Bardet-Biedl syndrome (ORPHA:110, occasional)
- RUNX2: Cleidocranial dysplasia (ORPHA:1452, very frequent); cleidocranial dysplasia 1 (OMIM:119600)
- KIAA0753: Orofaciodigital syndrome type 6 (ORPHA:2754, frequent); orofaciodigital syndrome XV (OMIM:617127, 1/1)
- DHCR7: Smith-Lemli-Opitz syndrome (ORPHA:818, occasional); Smith-Lemli-Opitz syndrome (OMIM:270400, 1/1)
- ZIC1: Non-syndromic bicoronal craniosynostosis (ORPHA:35099, occasional); craniosynostosis 6 (OMIM:616602, 1/9)
- CCND2: Megalencephaly-polymicrogyria-postaxial polydactyly-hydrocephalus syndrome (ORPHA:83473, frequent)
- UNC13A: intellectual developmental disorder with seizures and dysmorphic facies (OMIM:621457, 1/1)
- PIK3CA: megalencephaly-capillary malformation-polymicrogyria syndrome (OMIM:602501)
- ASCC3: intellectual developmental disorder, autosomal recessive 81 (OMIM:620700, 1/11)
- B4GALT7: Ehlers-Danlos syndrome, spondylodysplastic type, 1 (OMIM:130070, 28/32)
- PPP2CA: Houge-Janssens syndrome 3 (OMIM:618354, 1/16)
- DNAJC21: bone marrow failure syndrome 3 (OMIM:617052)
- FGFR2 (fibroblast growth factor receptor 2): LADD syndrome 1 (OMIM:149730); Familial scaphocephaly syndrome, McGillivray type (ORPHA:168624, very frequent); Beare-Stevenson cutis gyrata syndrome (OMIM:123790, 2/2); 14 more
- AP4S1: hereditary spastic paraplegia 52 (OMIM:614067)
- VAC14: Yunis-Varon syndrome (ORPHA:3472, frequent)
- PTCH2: Gorlin syndrome (ORPHA:377, occasional)
- ACTA2: Familial thoracic aortic aneurysm and aortic dissection (ORPHA:91387, occasional)
- CHRND: lethal multiple pterygium syndrome (OMIM:253290)
- SMS: intellectual developmental disorder, X-linked, syndromic, Snyder-Robinson type (OMIM:309583); X-linked intellectual disability, Snyder type (ORPHA:3063, occasional)
- NRCAM: neurodevelopmental disorder with neuromuscular and skeletal abnormalities (OMIM:619833, 1/8)
- MID1: Opitz GBBB syndrome (ORPHA:2745, very frequent); X-linked Opitz G/BBB syndrome (OMIM:300000, 42/44)
- NDE1: Lissencephaly syndrome, Norman-Roberts type (ORPHA:89844, very frequent)
- SMAD4: Myhre syndrome (OMIM:139210); Familial thoracic aortic aneurysm and aortic dissection (ORPHA:91387, occasional)
- SLC12A6: agenesis of the corpus callosum with peripheral neuropathy (OMIM:218000, 1/3)
- TUBA1A: Fetal akinesia deformation sequence (ORPHA:994, frequent)
- ERCC4: Fanconi anemia (ORPHA:84, occasional)
- PDE6D: Orofaciodigital syndrome type 6 (ORPHA:2754, frequent)
- PIK3R2: Megalencephaly-polymicrogyria-postaxial polydactyly-hydrocephalus syndrome (ORPHA:83473, frequent)
- TARS1: Trichothiodystrophy (ORPHA:33364, occasional)
- ASXL1: Bohring-Opitz syndrome (ORPHA:97297, occasional); Bohring-Opitz syndrome (OMIM:605039, 3/7)
- SETD1A: neurodevelopmental disorder with speech impairment and dysmorphic facies (OMIM:619056, 6/15)
- TCTN2 (tectonic family member 2): Meckel syndrome (ORPHA:564, frequent)
- MYH3: Autosomal recessive multiple pterygium syndrome (ORPHA:2990, frequent); Freeman-Sheldon syndrome (OMIM:193700, 1/1); Freeman-Sheldon syndrome (ORPHA:2053, very frequent)
- LBR: Greenberg dysplasia (OMIM:215140, 2/5); Pelger-Huet anomaly (OMIM:169400, 1/1)
- KIF15: 21q22.11q22.12 microdeletion syndrome (ORPHA:261323, occasional)
- GREB1L: Renal agenesis, bilateral (ORPHA:1848, very frequent)
- HRAS: large congenital melanocytic nevus (OMIM:137550); Costello syndrome (OMIM:218040)
- TUBB: skin creases, congenital symmetric circumferential, 1 (OMIM:156610, 1/3)
- SLX4: Fanconi anemia (ORPHA:84, occasional)
- TTC7A: gastrointestinal defects and immunodeficiency syndrome 1 (OMIM:243150, 1/1)
- PYCR2: PYCR2-related microcephaly-progressive leukoencephalopathy (ORPHA:481152, occasional)
- RRAS2: Noonan syndrome (ORPHA:648, very frequent)
- RAP1GDS1: Alfadhel syndrome (OMIM:620655, 1/1)
- AARS1: Trichothiodystrophy (ORPHA:33364, occasional)
- EXT2: Seizures-scoliosis-macrocephaly syndrome (ORPHA:466926, frequent); seizures-scoliosis-macrocephaly syndrome (OMIM:616682, 1/2)
- COMT: 22q11.2 deletion syndrome (ORPHA:567, occasional)
- DDX3X: intellectual disability, X-linked 102 (OMIM:300958)
- IFT27: Bardet-Biedl syndrome (ORPHA:110, occasional)
- GK: inborn glycerol kinase deficiency (OMIM:307030)
- TCTN1: Meckel syndrome (ORPHA:564, frequent)
- SLC2A10: Arterial tortuosity syndrome (ORPHA:3342, frequent); arterial tortuosity syndrome (OMIM:208050, 6/16)
- CDK19: developmental and epileptic encephalopathy, 87 (OMIM:618916, 1/3)
- TRIM32: Bardet-Biedl syndrome (ORPHA:110, occasional)
- PEX2: peroxisome biogenesis disorder 5A (Zellweger) (OMIM:614866)
- PAICS (phosphoribosylaminoimidazole carboxylase and phosphoribosylaminoimidazolesuccinocarboxamide synthase): PHOSPHORIBOSYLAMINOIMIDAZOLE CARBOXYLASE DEFICIENCY (OMIM:619859, 1/2)
- BRAF: Noonan syndrome with multiple lentigines (ORPHA:500, very frequent); LEOPARD syndrome 3 (OMIM:613707, 2/2); Noonan syndrome 7 (OMIM:613706, 5/5); 4 more
- SETD5: Distal deletion 3p syndrome (ORPHA:1620, very frequent)
- RPS15A: Diamond-Blackfan anemia (ORPHA:124, very rare)
- TENM3: microphthalmia, isolated, with coloboma 9 (OMIM:615145)
- MKKS: Bardet-Biedl syndrome (ORPHA:110, occasional)
- GNE: Sialuria (ORPHA:3166, very frequent); sialuria (OMIM:269921)
- SMCHD1: arhinia, choanal atresia, and microphthalmia (OMIM:603457)
- ATP6V1B2: Zimmermann-Laband syndrome (ORPHA:3473, occasional); DOORS syndrome (ORPHA:79500, frequent)
- GNRH1: Normosmic congenital hypogonadotropic hypogonadism (ORPHA:432, occasional)
- RAF1: Noonan syndrome with multiple lentigines (ORPHA:500, very frequent); Noonan syndrome (ORPHA:648, very frequent); LEOPARD syndrome 2 (OMIM:611554); 1 more
- TMEM147: neurodevelopmental disorder with facial dysmorphism, absent language, and pseudo-pelger-huet anomaly (OMIM:620075, 3/22)
- TXNL4A: choanal atresia-hearing loss-cardiac defects-craniofacial dysmorphism syndrome (OMIM:608572, 12/14); Burn-McKeown syndrome (ORPHA:1200, very frequent)
- MAGEL2: Fetal akinesia deformation sequence (ORPHA:994, frequent)
- SLC37A4 (solute carrier family 37 member 4): congenital disorder of glycosylation, type IIw (OMIM:619525, 1/1)
- PIGN: Multiple congenital anomalies-hypotonia-seizures syndrome (ORPHA:280633, occasional); multiple congenital anomalies-hypotonia-seizures syndrome 1 (OMIM:614080); Fryns syndrome (ORPHA:2059, frequent)
- SET: intellectual developmental disorder, autosomal dominant 58 (OMIM:618106, 2/5)
- TBR1: Developmental delay-language impairment-dopa responsive dystonia-parkinsonism syndrome due to 2q24 microdeletion (ORPHA:1617, frequent)
- FANCA: Fanconi anemia (ORPHA:84, occasional)
- MAN2B1: Alpha-mannosidosis, infantile form (ORPHA:309282, frequent)
- NKX3-2: spondylo-megaepiphyseal-metaphyseal dysplasia (OMIM:613330)
- RAPSN: Fetal akinesia deformation sequence (ORPHA:994, frequent); fetal akinesia deformation sequence 2 (OMIM:618388, 2/2)
- SETBP1: Schinzel-Giedion midface retraction syndrome (OMIM:269150); Schinzel-Giedion syndrome (ORPHA:798, frequent); intellectual developmental disorder, autosomal dominant 29 (OMIM:616078, 2/6)
- SPECC1L: SPECC1L-related hypertelorism syndrome (ORPHA:1519, very frequent); Teebi hypertelorism syndrome 1 (OMIM:145420, 4/5)
- RSRC1: intellectual developmental disorder, autosomal recessive 70 (OMIM:618402)
- DEPDC5: developmental and epileptic encephalopathy 111 (OMIM:620504, 1/7)
- KLHL41: Intermediate nemaline myopathy (ORPHA:171433, occasional); Childhood-onset nemaline myopathy (ORPHA:171439, occasional)
- CFAP418: Bardet-Biedl syndrome (ORPHA:110, occasional)
- FANCI: Fanconi anemia (ORPHA:84, occasional)
- PTEN (phosphatase and tensin homolog): Macrocephaly-intellectual disability-autism syndrome (ORPHA:210548, very rare); Juvenile polyposis of infancy (ORPHA:79076, frequent)
- BUB1B: mosaic variegated aneuploidy syndrome 1 (OMIM:257300)
- ZEB2: Mowat-Wilson syndrome (OMIM:235730); Mowat-Wilson syndrome due to a ZEB2 point mutation (ORPHA:261552, occasional); Mowat-Wilson syndrome due to monosomy 2q22 (ORPHA:261537, occasional)
- SRD5A3: SRD5A3-congenital disorder of glycosylation (OMIM:612379)
- ROR2: Autosomal recessive Robinow syndrome (ORPHA:1507, very frequent); autosomal recessive Robinow syndrome (OMIM:268310, 23/24)
- ACTB: Developmental malformations-deafness-dystonia syndrome (ORPHA:79107, very frequent); Baraitser-Winter syndrome 1 (OMIM:243310); Baraitser-Winter cerebrofrontofacial syndrome (ORPHA:2995, very frequent)
- MARK2: autosomal dominant intellectual developmental disorder 76 (OMIM:621285, 1/10)
- AMOTL1: craniofaciocardiohepatic syndrome (OMIM:621192, 3/3)
- SCYL2: Neurogenic arthrogryposis multiplex congenita (ORPHA:1143, occasional)
- NSD2: Rauch-Steindl syndrome (OMIM:619695, 3/4); Wolf-Hirschhorn syndrome (OMIM:194190, frequent); Wolf-Hirschhorn syndrome (ORPHA:280, very frequent)
- TMEM107 (transmembrane protein 107): Meckel syndrome (ORPHA:564, frequent)
- EXOSC9: pontocerebellar hypoplasia, type 1D (OMIM:618065)
- GJA5: chromosome 1q21.1 deletion syndrome (OMIM:612474, 1/21)
- TCF3: agammaglobulinemia 8b, autosomal recessive (OMIM:619824, 2/2); Autosomal non-syndromic agammaglobulinemia (ORPHA:33110, occasional)
- WDR4 (WDR4 tRNA N7-guanosine methyltransferase non-catalytic subunit): Galloway-Mowat syndrome (ORPHA:2065, occasional)
- ARL6: Bardet-Biedl syndrome (ORPHA:110, occasional)
- MAP2K2: cardiofaciocutaneous syndrome 1 (OMIM:115150, 14/19); Neurofibromatosis-Noonan syndrome (ORPHA:638, very frequent); Cardiofaciocutaneous syndrome (ORPHA:1340, frequent)
- UGGT1: Congenital disorder of glycosylation, type IICC (OMIM:621381, 1/1)
- GNPTAB: mucolipidosis type II (OMIM:252500, 1/7)
- ALDH3A2: Sjögren-Larsson syndrome (ORPHA:816, very rare)
- EFNB1: Craniofrontonasal dysplasia (ORPHA:1520, very frequent); craniofrontonasal syndrome (OMIM:304110, 5/5)
- CDK10: Al Kaissi syndrome (OMIM:617694)
- ALDH18A1: ALDH18A1-related de Barsy syndrome (OMIM:219150)
- PAFAH1B1: 17p13.3 microduplication syndrome (ORPHA:217385, very frequent)
- CHRNG: Autosomal recessive multiple pterygium syndrome (ORPHA:2990, frequent); autosomal recessive multiple pterygium syndrome (OMIM:265000); lethal multiple pterygium syndrome (OMIM:253290)
